microRNA set: GO0010694 positive regulation of alkaline phosphatase activity
Species: Mus musculus
Database: miEAA, miRWalk GO mature

microRNAs (15):
- mmu-let-7b-5p
- mmu-miR-136-5p
- mmu-miR-140-5p
- mmu-miR-15a-5p
- mmu-miR-19b-3p
- mmu-miR-223-3p
- mmu-miR-23b-3p
- mmu-miR-24-3p
- mmu-miR-26a-5p
- mmu-miR-27b-3p
- mmu-miR-301b-3p
- mmu-miR-30e-5p
- mmu-miR-324-3p
- mmu-miR-340-5p
- mmu-miR-7b-5p
